Organism: Drosophila melanogaster
Source: Alliance of Genome Resources disease annotations
Evidence codes: IEA electronic annotation

Associated genes (5):
- C15 (C15): implicated via orthology, IEA based on Tlx3 (Mmu)
- lbe (ladybird early): implicated via orthology, IEA based on LBX1 (Hsa)
- lbl (ladybird late): implicated via orthology, IEA based on LBX1 (Hsa)
- Myo61F (Myosin 61F): implicated via orthology, IEA based on MYO1H (Hsa)
- PHDP (Putative homeodomain protein): implicated via orthology, IEA based on PHOX2B (Hsa); IEA based on PHOX2B (Hsa), Phox2b (Mmu)

Disease: congenital central hypoventilation syndrome
An autonomic nervous system disease characterized by reduced responsiveness of the respiratory center to carbon dioxide, diminished pupillary light responses, and other symptoms related to defects in the autonomic nervous system and that has material basis in most commonly heterozygous mutation in the PHOX2B gene on chromosome 4p13 and less frequently mutations in the RET, GDNF, EDN3, BDNF, or ASCL1 genes.
Identifier: DOID:0060731
Synonyms: CCHS; congenital central alveolar hypoventilation syndrome; congenital central hypoventilation; congenital failure of autonomic control; congenital Ondine curse; idiopathic congenital central alveolar hypoventilation
Parent terms: is a autosomal dominant disease; is a physical disorder; is a autonomic nervous system disease; is a syndrome; is a Hypoventilation; is a central sleep apnea
